microRNA set: acute inflammatory response
Species: Mus musculus
Database: miEAA, miRPathDB GO Biological process mature

microRNAs (6):
- mmu-miR-509-5p
- mmu-miR-1960
- mmu-miR-148a-3p
- mmu-miR-148b-3p
- mmu-miR-152-3p
- mmu-miR-378a-3p
